Organism: Homo sapiens
Source: Harmonizome dataset DISEASES Text-mining Gene-Disease Association Evidence Scores
Set type: disease
Association: gene-disease associations from automated text-mining of biomedical literature
Measurement: association by text-mining

Genes (843):
TP53, ZNF135, FGFR3, UPK2, GSTM1, SERPINB3, NAT2, BIRC5, CDH1, GSTT1, GSTT4, NAT1, ELAVL3, CDKN2A, KRT20, ERBB2, EGFR, HRAS, UCA1, GSTA1, XRCC1, GSTP1, CCND1, XPC, UPK3A,
GSTA3, GSTA2, GSTA4, CNTN2, ERCC2, PTGS2, MMP9, ARHGDIB, PSCA, XRCC3, BLCAP, TERT, KLK3, MMP2, CASP3, PIGU, RASSF1, IL2, PCNA, HYAL1, AKT1, IFNA2, BAX, RB1, CD44,
CYP1A1, DAPK1, CDKN1A, ZNF77, CDH2, NID2, CYP1A2, UPK1B, MDM2, FN1, TYMP, SPAM1, SLC14A1, TNFSF10, SYNPO2, HPGDS, MTOR, IFNA1, PTEN, SULT1A1, MIR145, FGF2, HEPACAM, VEGFA, MUC7,
RUNX3, ZEB1, CYP2D7, CLMB, CYP2D6, KRT7, RAD1, ZNF154, SMUG1, CDIPT, CRYZ, ANXA5, AR, STAG2, TNF, GSN, PDPN, RALA, PCYT1A, CCNB1, RNF112, TACC3, TSPO, BIRC7, LZTS1,
E2F3, CD4, SMTN, MTSS1, CASP9, UPK1A, GLB1, IFNA21, TIMP2, VEGFC, MKI67, GALNT1, TMEM255B, CA9, MCM5, BCL2L1, EZH2, KRT18, KRT19, IFNA17, XIAP, CDK4, CYP1B1, CYP4B1, ERBB4,
KRT8, C11ORF48, KLHDC2, SYTL1, RSPH3, MLH1, ACOT11, HPD, COL18A1, FHIT, MIB1, MIR133B, MCRIP2, CFH, TYMS, DDX39A, ERCC5, UGT1A4, SLC16A11, LOXL4, RARB, PARP1, CDC25C, MUC1, CDKN1B,
DEPDC1, PCDH17, PLAU, GSTM2, FGF3, LRIG1, UGT1A9, TWIST1, CCNE1, AS3MT, FGF1, SRC, NQO1, ALKBH8, CASP8, PPIG, MIR100, CD6, TICAM2, TRPV2, IGF2, HBA2, RALB, FASLG, NAA80,
ERCC1, MMP1, BSG, KIF20B, ZEB2, CD82, UGT1A7, MDK, THBS1, ACP3, RALGAPA2, RNH1, PPARG, GATA3, MAGEA8, CXCL8, HBA1, XRCC4, GSTM5, STEAP1, TNFRSF10A, UGT1A10, GNB4, UGT1A8, EPAS1,
KIF20A, APAF1, PIK3CA, CYP2E1, POLR1E, NUMA1, CDH13, ILK, XAF1, MCM7, TIMP3, DNMT1, DEK, APP, ANG, ZDHHC11, EIF3B, ALB, UGT1A3, CTSD, HMGN5, SPRR2G, TIMP1, ADIRF, CDK2,
WIF1, OGG1, XRCC6, PRRC2A, STAT3, MTHFR, SDC1, SMPDL3A, HAS2, HBEGF, SYN3, CDX2, ONECUT2, MSH2, UGT1A5, MAP2K4, SFRP1, UNC5D, SPACA9, CA6, EIF3A, TP63, NOCT, MET, FGFR2,
S100A4, MIR96, ERBB3, CALR, CTAG2, ICAM1, CPPED1, PRDM6, PRG3, CASD1, TGFB1, PPP1R14B, MMD, JUN, EIF4EBP1, B3GAT2, SOX4, ITIH5, S100A8, MIR183, CTSE, CKS2, ZC2HC1A, GUSB, KCNV1,
EDIL3, JUP, DYNC2I2, HIF1A, EPHX1, PGGT1B, ABCB1, BCAN, PLK1, IFNL2, FXYD3, GSAP, GAPDH, CDC25B, CDKAL1, MMP7, IL1B, TLNRD1, AMFR, PCDH10, APBB3, IL6, PRDM4, NNMT, KRT13,
GSTM3, EDNRB, PXN, GNL1, CADM1, HSP90AA1, HPSE, PRRC2C, FAR1, NBL1, BCL2, CDKN2B, MSH6, APOBEC3A, IGFBP3, KDM6A, KRT5, POR, TMED5, ABCC3, SLC35A2, TIE1, UBXN4, UGT2B7, BMI1,
DIABLO, CEP63, GPX1, MAGEA9B, MAGEA9, MED19, ARPP21, MIR21, ESR1, CDC20, CSF2, PTN, ALKBH1, S100A9, TGFBR1, BPTF, ANXA1, S100A7, SPINK1, AURKA, HLA-B, CDK1, NHLH1, CD27, CD40LG,
PRKDC, PCDHGA12, DNTT, NMU, MCM2, NUF2, NEK7, LASP1, CTNNB1, UHRF1, MTR, CAV1, UBE2C, CXADR, FUBP3, MRE11, TM9SF1, AQP3, RPL3, H2AX, TMEFF2, CD24, CERS2, FABP5, PMF1,
DISP2, TMEM26, ZER1, KDM5B, CD47, UMPS, NFKB1, CCND3, DPYD, MUC2, UGT1A1, B3GAT1, TLR4, EREG, DYNLRB1, APEX1, MAPK14, EIF5A2, LITAF, HMBS, KDR, IGF1, TOP2A, EPCAM, ACTG1,
CD226, SLC39A8, B2M, FGF4, ATG2B, UPK3B, TFRC, ALPG, EBF4, ERCC4, ALPP, CCNA2, ALPL, NANOG, HAS3, ZNF189, DNMT3B, ATM, PPAN-P2RY11, P2RY11, DLGAP5, DISP3, GSTO1, POLG2, NINJ1,
BAGE2, MIR19A, DHFR, CCND2, ACTB, LACC1, ZNF35, SLC19A1, SALL3, SYNGR1, SNX16, SFRP5, MAGEA3, FGFR1, AHR, CBX6, SELENOF, BUB1B, HNF4G, MVP, NOX1, MT1E, MICAL2, MMP14, POU5F1,
MIR137, DSG2, FABP4, MIR214, CSE1L, STEAP2, ENO2, KISS1, BECN1, HSPA4, KRT33A, PIDD1, CTSB, ATG4C, CD40, TEX15, MIR222, TPBG, DAP, TBP, MTDH, ROCK1P1, PTCH1, SFN, TF,
GSTZ1, BUB3, RNASE1, HIPK2, SMC1B, SYTL2, CYP2B6, GEMIN4, MSH3, SCN10A, ATAD3C, GPI, MIR93, EXOC4, H3-7, OTX1, IL1A, HAS1, CHD2, TLR7, XCL1, PIK3R1, CXCL12, CLIC3, SYP,
H3-3B, H3-3A, GSTO2, WWOX, HIC2, AGR2, TRPV1, ACLY, SOD2, ZBTB4, MIR146A, SLC2A1, LAMC3, LZTS2, KRT14, THBD, RBX1, LDHB, ENDOG, CD34, PAQR3, NUDT6, ROCK1, RFXANK, HAGH,
DDX20, FOLH1, AHRR, GRHL1, MUC6, PTPN21, ID1, EZR, HLTF, RAB20, MIR130B, RNF20, CXCR4, GOLGA5, SLC29A1, HLA-DQB2, KIF11, NOTO, GART, BIRC2, RAB11FIP1, GBP5, MT1A, NELFCD, FADD,
GJA1, KIF16B, F3, SERPINB6, DGCR8, USP28, DPPA4, SELENOT, DAB2IP, PBK, ABCG2, TBX3, HLA-C, SYCN, POU4F2, SERPINB5, ESR2, CCL2, ZNF410, MIR203A, ID4, FSCN1, PARP4, KRAS, GPR87,
DLGAP2, RPRM, CCNA1, HGF, LCK, PLG, PAK1, PODN, HBP1, PTHLH, IFNA6, NR3C1, UNC5B, HOXA13, MGAT5, NEFM, CDH3, NTN1, STMN1, LPGAT1, FLT4, PFKFB4, CD80, EOMES, TIPARP,
CDKN1C, ATP6V1B2, ABCA3, RAD50, AK3, TSC1, HLA-A, ODF2, ESYT1, LGALS7B, CFAP20, KLF4, DISP1, NKX2-8, RECK, MYCL, AOPEP, CYP2A6, KCNK9, EIF2AK3, GLI1, MMP3, C1QTNF6, ST6GALNAC1, ANXA2,
PRSS8, PCDH8, MTMR11, UBE2D3, LGALS3, CD68, CD9, CFLAR, FLNA, GSR, CAP1, CLINT1, UBE2M, AGO2, P2RX1, MYO3A, TAP1, CYP2A13, F8, PDCD6IP, ALKBH2, ANAPC5, ARHGEF4, PIGT, MT1B,
HDAC9, ZWINT, MYC, ADAM28, ANKRD6, IGF1R, RGS6, MRPL12, INS, TLR2, ABCA5, WEE1, PODXL, BOP1, FOXM1, TBL2, AURKB, VIM, CAV2, KPNA2, PPM1A, FOS, MAP2K6, NUPR1, AK6,
OXA1L, MMP10, FTH1, SF3B1, CYP2C19, UBIAD1, CCNB2, RASSF6, PRKAG3, CTNND1, CTAG1A, CTLA4, CHD6, PLAAT4, TNC, DCK, FGF10, NCAM1, SIM2, RGS5, C3orf18, ZNF699, FOXA1, BRCA1, BTG2,
EIF3E, RPTOR, PARP3, MYO10, LOX, CASP7, CYP2S1, PROM1, ODC1, COMT, GSK3B, ZNF384, DLK1, SLC45A3, CAPN9, RSF1, CUL1, NTNG2, AMACR, SRL, CDH17, FOXQ1, CHGA, SPR, SKP1,
TPM4, SDF4, CD1A, FLI1, TCHH, CD5, CD99, CEACAM5, CDX1, LYZ, NAPSA, TGFBR2, VIL1, S100P, JAG1, GPC3, NOTCH1, DLL1, EML4, COX4I1, AGGF1, CDY2A, FLOT1, TNFRSF21, KLKB1,
HOXA5, CTNNAL1, ESAM, PLK2, SEPTIN4, CD19, PRL, ANGPTL1, STEAP4, GBP2, IL23R, NSD3, TNFRSF6B, MAGEA4, NMUR2, RTKN, SPAG9, HCLS1, FGF13, MAGEA12, HNRNPM, DHDH, GSTM4, ANLN, SART3,
STEAP3, PIWIL2, SERPINB1, ADAMTS7, DMBT1, CSF1, CDY1B, FRK, HSPH1, MAGEA1, EFNA3, GABRE, FUT6, STPG1, WARS1, FGF17, CLU, GRP, CPM, FGF6, IGFBP5, PPP1R13L, ADCY4, ASXL1, ATP5PO,
FSCN3, LACTB, ADCY7, TAB1, MFGE8, OPCML, PTS, P4HB, MUC5B, FSCN2, PSMB10, FGF8, PROK1, PDZD2, TNFSF14, GBP1, GPR17, IL3, POLB, ADCY1, PDCD5, ADCY3, IFNB1, MXI1, SRSF1,
NTM, GLI2, GCH1, ADCY10, AQP7, DSP, GP5, FGF5, CNN1, MBTPS2, ADCY9, CFB, ADCY6, PRDX5, CDA, ADCY5, POLL, NMS

Gene set: urinary bladder cancer
An urinary system cancer that results_in malignant growth located_in the urinary bladder. (Human Disease Ontology, DOID_11054)
